Organism: Mus musculus
Source: Gene Ontology annotations
Aspect: molecular function
Evidence codes: IBA biological aspect of ancestor; IEA electronic annotation; ISO sequence orthology; ISS sequence or structural similarity

Genes annotated directly (3):
- Pus10 (pseudouridylate synthase 10): enables, IEA; ISS; IBA; ISO
- Trub1: enables, IEA; ISS; ISO
- Trub2: enables, IEA; ISS; ISO

GO term: tRNA pseudouridine(55) synthase activity
Catalysis of the reaction: uridine(55) in tRNA = pseudouridine(55) in tRNA.
Identifier: GO:0160148
Parent terms: is a tRNA pseudouridine synthase activity
